Disease: axial spondylometaphyseal dysplasia
Species: Homo sapiens
Database: Alliance of Genome Resources disease annotations
Description: A spondylometaphyseal dysplasia characterized by postnatal growth failure, metaphyseal changes of truncal-juxtatruncal bones, and retinal abnormalities that has material basis in homozygous or compound heterozygous mutation in the CFAP410 gene on chromosome 21q22.3.
Identifier: DOID:0112299
Synonyms: SMDAX; SMD, axial; spondylometaphyseal dysplasia, axial
Parent terms: is a autosomal recessive disease; is a spondylometaphyseal dysplasia
Evidence codes: IAGP association of genotype and phenotype

Associated genes (1):
- CFAP410 (cilia and flagella associated protein 410): implicated, IAGP
